Organism: Homo sapiens
Source: Harmonizome dataset GO Biological Process Annotations 2015
Set type: biological process

Genes (9):
AKR1B10 AKR1C3 ALDH2 ADH7 ADH5 ALDH3B2 ALDH3B1 ALDH1B1 HAO1

Set: primary alcohol catabolic process
The chemical reactions and pathways resulting in the breakdown of primary alcohols. A primary alcohol is any alcohol in which a hydroxy group, -OH, is attached to a saturated carbon atom which has either three hydrogen atoms attached to it or only one other carbon atom and two hydrogen atoms attached to it. (Gene Ontology, GO_0034310)
Link: http://amigo.geneontology.org/amigo/term/GO:0034310
